Organism: Gallus gallus
Source: Gene Ontology annotations
Aspect: biological process
Evidence codes: IEA electronic annotation

Genes annotated directly: involved in, IEA (4):
- RAB7A (RAB7A, member RAS oncogene family)
- PARK2 (parkin RBR E3 ubiquitin protein ligase)
- VPS4B (vacuolar protein sorting 4 homolog B)
- ATP9A (ATPase phospholipid transporting 9A (putative))

GO term: negative regulation of exosomal secretion
Any process that stops, prevents or reduces the frequency, rate or extent of exosomal secretion.
Identifier: GO:1903542
Synonyms: down regulation of exosomal secretion; down regulation of exosomal secretory pathway; down regulation of extracellular vesicular exosome secretion; down regulation of secretion of exosome; down-regulation of exosomal secretion; down-regulation of exosomal secretory pathway
Parent terms: is a negative regulation of exocytosis; is a regulation of exosomal secretion
Regulates: negatively regulates exosomal secretion
